# SPI1 (Spi-1 proto-oncogene) (part 12 of 15)

Organism: Homo sapiens
Source: GTRD 20.06
Method: at least one ChIP-seq meta-cluster of the factor in the promoter, -1000 to +100 bp from the transcription start site

Bound genes, continued:
MTIF3, MTLN, MTM1, MTMR1, MTMR10, MTMR11, MTMR12, MTMR14, MTMR2, MTMR3, MTMR4, MTMR6, MTMR7, MTMR8, MTMR9, MTMR9LP, MTNAP1, MTND1P15, MTND1P16, MTND1P18, MTND1P20, MTND1P21, MTND1P27, MTND1P33, MTND1P5,
MTND1P9, MTND2P29, MTND2P31, MTND2P32, MTND2P40, MTND2P41, MTND2P8, MTND3P19, MTND3P21, MTND3P25, MTND3P6, MTND3P9, MTND4LP11, MTND4LP19, MTND4LP26, MTND4LP3, MTND4LP30, MTND4LP5, MTND4LP9, MTND4P12, MTND4P24, MTND4P28, MTND4P35, MTND4P6, MTND5P1,
MTND5P10, MTND5P11, MTND5P16, MTND5P20, MTND5P24, MTND5P28, MTND5P30, MTND5P33, MTND5P34, MTND5P4, MTND5P41, MTND5P6, MTND5P8, MTND6P10, MTND6P16, MTND6P17, MTND6P2, MTND6P21, MTND6P22, MTND6P24, MTND6P29, MTND6P3, MTND6P4, MTND6P6, MTND6P8,
MTNR1B, MTO1, MTOR, MTOR-AS1, MTPAP, MTPN, MTR, MTRES1, MTRES1P1, MTRES1P2, MTREX, MTRF1, MTRF1L, MTRFR, MTRR, MTSS1, MTSS2, MTTP, MTURN, MTUS1, MTUS1-DT, MTUS2, MTX1, MTX2, MTX3,
MUC1, MUC12, MUC12-AS1, MUC13, MUC15, MUC16, MUC17, MUC19, MUC20, MUC21, MUC22, MUC3A, MUC4, MUC5B-AS1, MUC6, MUC7, MUCL1, MUCL3, MUL1, MUPP, MUS81, MUSK, MUSTN1, MUTYH, MVB12A,
MVB12B, MVD, MVK, MVP, MX1, MX2, MXD1, MXD3, MXD4, MXI1, MXRA7, MXRA8, MYADM, MYADML, MYADML2, MYB, MYBBP1A, MYBL1, MYBL2, MYBPC1, MYBPC2, MYBPC3, MYBPH, MYBPHL, MYC,
MYCBP, MYCBP2, MYCBP2-AS1, MYCBPAP, MYCL, MYCL-AS1, MYCN, MYCNOS, MYCT1, MYD88, MYDGF, MYEF2, MYEOV, MYF6, MYG1, MYG1-AS1, MYH10, MYH11, MYH13, MYH14, MYH15, MYH16, MYH2, MYH3, MYH6,
MYH7, MYH7B, MYH9, MYH9-DT, MYL1, MYL11, MYL12-AS1, MYL12A, MYL12B, MYL3, MYL4, MYL5, MYL6, MYL6B, MYL6B-AS1, MYL7, MYL9, MYLIP, MYLK, MYLK3, MYLK4, MYMX, MYNN, MYO10, MYO15A,
MYO15B, MYO16, MYO18A, MYO18B, MYO19, MYO1A, MYO1B, MYO1B-AS1, MYO1C, MYO1D, MYO1D-DT, MYO1E, MYO1F, MYO1G, MYO1H, MYO3A, MYO3B, MYO3B-AS1, MYO5A, MYO5B, MYO5BP2, MYO5BP3, MYO5C, MYO6, MYO7A,
MYO7B, MYO9A, MYO9B, MYOCOS, MYOD1, MYOF, MYOG, MYOM1, MYOM2, MYOM3, MYORG, MYOT, MYOZ1, MYOZ2, MYOZ3, MYPN, MYPOP, MYRF, MYRF-AS1, MYRFL, MYRIP, MYSM1, MYT1L, MYZAP, MZB1,
MZF1, MZT1, MZT2A, MZT2B, N4BP1, N4BP2, N4BP2L1, N4BP2L2, N4BP2L2-IT2, N4BP3, NAA10, NAA15, NAA16, NAA20, NAA25, NAA30, NAA35, NAA38, NAA40, NAA50, NAA50P2, NAA60, NAA80, NAAA, NAALAD2,
NAALADL1, NAALADL2, NAB1, NAB1P1, NAB2, NABP1, NABP2, NACA, NACA4P, NACAD, NACAP2, NACAP6, NACC1, NACC2, NADK, NADK2, NADSYN1, NAE1, NAF1, NAGA, NAGK, NAGLU, NAGPA, NAGPA-AS1, NAGS,
NAIF1, NAIP, NAIPP3, NALCN, NALCN-AS1, NALF1, NALT1, NAMPT, NAMPT-AS1, NAMPTP1, NAMPTP3, NANOG, NANOS1, NANOS2, NANOS3, NANP, NANS, NAP1L1, NAP1L1P1, NAP1L1P3, NAP1L2, NAP1L4, NAP1L4P3, NAP1L5, NAP1L5P1,
NAPA, NAPB, NAPEPLD, NAPG, NAPGP1, NAPRT, NAPSA, NAPSB, NARF, NARF-AS2, NARS1, NARS1P2, NARS2, NARS2-AS1, NASP, NAT1, NAT10, NAT14, NAT16, NAT2, NAT8, NAT9, NATD1, NAV1, NAV2,
NAV2-AS4, NAV2-AS5, NAV3, NAXD, NAXD-AS1, NAXE, NAXEP1, NAXEP2, NBAS, NBDY, NBEA, NBEAL1, NBEAL2, NBEAP2, NBEAP4, NBN, NBPF1, NBPF11, NBPF12, NBPF14, NBPF15, NBPF19, NBPF25P, NBPF3, NBPF9,
NBR1, NBR2, NCALD, NCAM1, NCAM1-AS2, NCAM2, NCAN, NCAPD2, NCAPD2P1, NCAPD3, NCAPG, NCAPG2, NCAPH, NCAPH2, NCBP1, NCBP2, NCBP2-AS1, NCBP2AS2, NCBP2L, NCBP3, NCCRP1, NCDN, NCEH1, NCF1, NCF2,
NCF4, NCF4-AS1, NCK1, NCK1-DT, NCK2, NCKAP1, NCKAP1L, NCKAP5-AS2, NCKAP5L, NCKIPSD, NCLN, NCMAP, NCOA1, NCOA2, NCOA3, NCOA4, NCOA5, NCOA5LP, NCOA6, NCOA7, NCOA7-AS1, NCOR1, NCOR2, NCR1, NCR2,
NCR3, NCR3LG1, NCS1, NCSTN, NDC1, NDC80, NDE1, NDE1P2, NDEL1, NDFIP1, NDFIP2, NDFIP2-AS1, NDN, NDNF, NDOR1, NDP, NDP-AS1, NDRG1, NDRG2, NDRG3, NDRG4, NDST1, NDST2, NDST3, NDUFA1,
NDUFA10, NDUFA11, NDUFA12, NDUFA13, NDUFA2, NDUFA3, NDUFA3P2, NDUFA5, NDUFA5P3, NDUFA6, NDUFA6-DT, NDUFA7, NDUFA8, NDUFA8P1, NDUFA9, NDUFAB1, NDUFAB1P1, NDUFAF1, NDUFAF2, NDUFAF3, NDUFAF4, NDUFAF5, NDUFAF6, NDUFAF7, NDUFAF8,
NDUFB1, NDUFB10, NDUFB10P2, NDUFB11, NDUFB1P2, NDUFB2, NDUFB2-AS1, NDUFB3, NDUFB4, NDUFB4P12, NDUFB4P3, NDUFB4P6, NDUFB5, NDUFB6, NDUFB7, NDUFB8, NDUFB9, NDUFB9P3, NDUFC1, NDUFC2, NDUFC2-KCTD14, NDUFS1, NDUFS2, NDUFS3, NDUFS4,
NDUFS5, NDUFS5P1, NDUFS6, NDUFS6P1, NDUFS7, NDUFS8, NDUFV1, NDUFV1-DT, NDUFV2, NDUFV2-AS1, NDUFV3, NEAT1, NEB, NEBL, NECAB1, NECAB2, NECAB3, NECAP1, NECAP2, NECTIN1, NECTIN1-AS1, NECTIN2, NECTIN2P1, NECTIN3, NECTIN4,
NEDD1, NEDD4, NEDD4L, NEDD8, NEDD8-MDP1, NEDD9, NEFH, NEFL, NEFM, NEFMP1, NEGR1, NEGR1-IT1, NEIL1, NEIL2, NEIL3, NEK1, NEK10, NEK11, NEK2, NEK2-DT, NEK3, NEK4, NEK5, NEK6, NEK7,
NEK8, NEK9, NELFA, NELFB, NELFCD, NELFE, NELL1, NELL2, NEMF, NEMP1, NEMP2, NEMP2-DT, NENF, NENFP1, NEO1, NEPRO-AS1, NES, NET1, NETO1, NETO2, NEU1, NEU2, NEU3, NEU4, NEUID,
NEURL1, NEURL1-AS1, NEURL1B, NEURL2, NEURL3, NEURL4, NEUROD1, NEUROD4, NEUROD6, NEUROG2, NEUROG2-AS1, NEUROG3, NEXMIF, NEXN, NF1, NF1P3, NF1P5, NF1P6, NF2, NFAM1, NFASC, NFAT5, NFATC1, NFATC2, NFATC2IP,
NFATC2IP-AS1, NFATC3, NFATC4, NFE2, NFE2L1, NFE2L1-DT, NFE2L2, NFE2L3, NFE4, NFIA, NFIA-AS1, NFIB, NFIB-AS1, NFIC, NFIL3, NFILZ, NFIX, NFKB1, NFKB2, NFKBIA, NFKBIB, NFKBID, NFKBIE, NFKBIL1, NFKBIZ,
NFRKB, NFS1, NFU1, NFX1, NFXL1, NFYA, NFYB, NFYC, NGDN, NGEF, NGF, NGF-AS1, NGFR, NGFR-AS1, NGLY1, NGRN, NHEG1, NHEJ1, NHERF1, NHERF2, NHLH2, NHLRC1, NHLRC2, NHLRC3, NHLRC4,
NHP2, NHS, NHSL1, NHSL2, NHSL3, NIBAN1, NIBAN2, NIBAN3, NICN1, NICOL1, NID1, NID2, NIF3L1, NIFK, NIFK-AS1, NIFKP1, NIFKP3, NIM1K, NIN, NINJ1, NINJ2, NINJ2-AS1, NINL, NIP7, NIPA1,
NIPA2, NIPA2P1, NIPAL1, NIPAL2, NIPAL3, NIPAL4, NIPBL, NIPSNAP1, NIPSNAP2, NIPSNAP3A, NIPSNAP3B, NISCH, NIT1, NIT2, NKAIN1, NKAIN2, NKAIN3, NKAIN4, NKAP, NKAPD1, NKAPL, NKAPP1, NKD1, NKD2, NKG7,
NKILA, NKIRAS1, NKIRAS2, NKPD1, NKRF, NKTR, NKX2-1, NKX2-3, NKX2-4, NKX2-5, NKX2-6, NKX3-1, NKX3-2, NKX6-1, NKX6-2, NKX6-3, NLE1, NLGN1, NLGN1-AS1, NLGN2, NLGN3, NLGN4X, NLGN4Y, NLK, NLN,
NLRC3, NLRC4, NLRC5, NLRP1, NLRP10, NLRP11, NLRP12, NLRP14, NLRP2, NLRP3, NLRP4, NLRP6, NLRP7, NLRP8, NLRP9, NLRX1, NMB, NMBR, NMD3, NME1, NME1-NME2, NME2, NME3, NME4, NME5,
NME6, NME7, NME8, NME9, NMI, NMNAT1, NMNAT2, NMNAT3, NMRAL1, NMRK1, NMRK2, NMT1, NMT2, NMU, NMUR1, NMUR2, NNAT, NNMT, NNT, NOA1, NOAZFP, NOB1, NOC2L, NOC2LP1, NOC3L,
NOC4L, NOCT, NOD1, NOD2, NODAL, NOG, NOL10, NOL11, NOL11P1, NOL12, NOL3, NOL4, NOL4L, NOL4L-AS1, NOL4L-DT, NOL6, NOL7, NOL8, NOL9, NOLC1, NOM1, NOMO1, NOMO2, NOMO3, NONO,
NOP10, NOP14, NOP16, NOP2, NOP35P1, NOP53, NOP53-AS1, NOP56, NOP58, NOP9, NOPCHAP1, NORAD, NOS1, NOS1AP, NOS2, NOS2P4, NOS3, NOSIP, NOSTRIN, NOTCH1, NOTCH2, NOTCH2NLA, NOTCH2P1, NOTCH3, NOTCH4,
NOTUM, NOVA1, NOVA1-DT, NOVA2, NOX1, NOX4, NOX5, NOXA1, NOXO1, NOXRED1, NPAP1P6, NPAS1, NPAS2, NPAS3, NPAS4, NPAT, NPB, NPBWR1, NPBWR2, NPC1, NPC1L1, NPC2, NPDC1, NPEPPS, NPEPPSP1,
NPFF, NPFFR1, NPHP1, NPHP3, NPHP3-ACAD11, NPHP3-AS1, NPHP4, NPHS1, NPHS2, NPIPB14P, NPIPB2, NPIPB8, NPL, NPLOC4, NPM1, NPM1P23, NPM1P25, NPM1P30, NPM1P39, NPM1P40, NPM1P52, NPM2, NPM3, NPNT, NPPA,
NPPA-AS1, NPPB, NPPC, NPR1, NPR2, NPR3, NPRL2, NPRL3, NPS, NPSR1, NPSR1-AS1, NPTN, NPTN-IT1, NPTX1, NPTX2, NPTXR, NPW, NPY1R, NPY5R, NPY6R, NQO1, NQO1-AS1, NQO1-DT, NQO2, NQO2-AS1,
NR0B2, NR1D1, NR1D2, NR1H2, NR1H3, NR1H4, NR1I2, NR1I3, NR2C1, NR2C2, NR2C2AP, NR2E1, NR2F1, NR2F1-AS1, NR2F2, NR2F2-AS1, NR2F6, NR3C1, NR3C2, NR4A1, NR4A1AS, NR4A2, NR4A3, NR5A1, NR5A2,
NR6A1, NRAD1, NRAL, NRAP, NRARP, NRAS, NRAV, NRBF2, NRBP1, NRBP2, NRCAM, NRDC, NRDE2, NREP, NREP-AS1, NREPP1, NREPP2, NRF1, NRG1, NRG1-IT3, NRG2, NRG3, NRG3-AS1, NRG4, NRGN,
NRIP1, NRIP2, NRIP3, NRIP3-DT, NRL, NRM, NRN1, NRN1L, NRP1, NRP2, NRROS, NRSN2, NRSN2-AS1, NRTN, NRXN1, NRXN2, NRXN3, NRXN3-AS2, NSA2, NSD1, NSD2, NSD3, NSDHL, NSF, NSFL1C,
NSG1, NSG2, NSL1, NSMAF, NSMCE1, NSMCE1-DT, NSMCE2, NSMCE3, NSMCE4A, NSMF, NSRP1, NSUN2, NSUN3, NSUN4, NSUN5, NSUN5P1, NSUN6, NSUN7, NT5C, NT5C1A, NT5C1B, NT5C1B-RDH14, NT5C2, NT5C3A, NT5C3AP1,
NT5C3B, NT5DC1, NT5DC2, NT5DC3, NT5DC4, NT5E, NT5M, NTAN1, NTAN1P2, NTAN1P3, NTAQ1, NTF3, NTHL1, NTM, NTM-AS2, NTMT1, NTN1, NTN3, NTN4, NTN5, NTNG1, NTNG2, NTPCR, NTRAS, NTRK1,
NTRK2, NTRK3, NTS, NTSR1, NUAK1, NUAK2, NUB1, NUBP1, NUBP2, NUBPL, NUCB1, NUCB1-AS1, NUCB2, NUCKS1, NUCKS1P1, NUCLEOLIN, NUDC, NUDCD1, NUDCD2, NUDCD3, NUDT1, NUDT12, NUDT13, NUDT14, NUDT15,
NUDT16, NUDT16-DT, NUDT16L1, NUDT16L2P, NUDT17, NUDT18, NUDT19, NUDT19P4, NUDT19P5, NUDT2, NUDT21, NUDT22, NUDT3, NUDT4, NUDT5, NUDT6, NUDT7, NUDT8, NUDT9, NUF2, NUFIP1, NUFIP2, NUGGC, NUMA1, NUMBL,
NUP107, NUP133, NUP153, NUP155, NUP160, NUP188, NUP205, NUP210, NUP210P1, NUP214, NUP35, NUP37, NUP42, NUP43, NUP50, NUP50-DT, NUP50P4, NUP54, NUP58, NUP62, NUP62CL, NUP85, NUP88, NUP93, NUP93-DT,
NUP98, NUPR1, NUPR2, NUS1, NUSAP1, NUTF2, NUTF2P4, NUTM1, NUTM2A-AS1, NUTM2B-AS1, NUTM2G, NVL, NWD1, NWD2, NXF1, NXF3, NXF5, NXN, NXNL2, NXPE1, NXPE2P1, NXPE3, NXPH1, NXPH2, NXPH3,
NXPH4, NXT1, NXT2, NYAP1, NYAP2, NYNRIN, OAF, OARD1, OAS1, OAS2, OAS3, OASL, OASL2P, OAT, OAZ1, OAZ2, OAZ3, OBI1, OBI1-AS1, OBSCN, OBSCN-AS1, OBSL1, OC90, OCA2, OCEL1,
OCIAD1, OCIAD2, OCLN, OCRL, OCSTAMP, ODAD1, ODAD2, ODAD3, ODAD4, ODAM, ODAPH, ODC1, ODF1, ODF2, ODF2-AS1, ODF2L, ODF4, ODR4, OFD1, OFD1P17, OGA, OGDH, OGDHL, OGFOD1, OGFOD2,
OGFOD3, OGFR, OGFR-AS1, OGFRL1, OGG1, OGN, OGT, OIP5, OIP5-AS1, OLA1, OLFM1, OLFM2, OLFM3, OLFM4, OLFML1, OLFML2A, OLFML2B, OLFML3, OLIG1, OLIG2, OLIG3, OLMALINC, OLR1, OMA1, OMP,
ONECUT1, ONECUT2, ONECUT3, OOEP, OOEP-AS1, OOEPP2, OOSP4B, OPA1, OPA1-AS1, OPA3, OPALIN, OPCML, OPCML-IT1, OPHN1, OPLAH, OPN3, OPN5, OPRD1, OPRK1, OPRL1, OPRM1, OPRPN, OPTC, OPTN, OR10A2,
OR10A3, OR10A7, OR10AA1P, OR10AB1P, OR10AE3P, OR10AF1P, OR10AG1, OR10AH1P, OR10B1P, OR10D1P, OR10D5P, OR10G2, OR10H1, OR10H5, OR10J2P, OR10J4, OR10J6P, OR10J7P, OR10J8P, OR10K2, OR10P1, OR10R3P, OR10S1, OR10T2, OR10U1P,
OR10V1, OR10W1, OR10Y1P, OR10Z1, OR11A1, OR11G1P, OR11G2, OR11H4, OR11H6, OR11K2P, OR12D3, OR13A1, OR13C1P, OR13C6P, OR13C8, OR13C9, OR13D3P, OR13E1P, OR13G1, OR13H1, OR13I1P, OR14I1, OR14K1, OR1A2, OR1AB1P,
OR1B1, OR1C1, OR1D2, OR1E2, OR1E3, OR1F1, OR1F12P, OR1F2P, OR1G1, OR1H1P, OR1J2, OR1J4, OR1N2, OR1P1, OR1Q1, OR1S1, OR1S2, OR1X1P, OR1X5P, OR2A14, OR2AD1P, OR2AG1, OR2AJ1, OR2AM1P, OR2AP1,
OR2AQ1P, OR2AT2P, OR2AT4, OR2B2, OR2B6, OR2B8, OR2C1, OR2F1, OR2F2, OR2G1P, OR2G6, OR2H1, OR2H2, OR2H4P, OR2I1, OR2J1, OR2J3, OR2L13, OR2M2, OR2M7, OR2P1P, OR2Q1P, OR2T11, OR2T32P, OR2T4,
OR2U2P, OR2V2, OR2W1, OR2W1-AS1, OR2W2P, OR2W5P, OR2W6P, OR2Y1, OR3A1, OR3A2, OR3B1P, OR4A11P, OR4A16, OR4A17P, OR4A19P, OR4A3P, OR4A43P, OR4A44P, OR4A45P, OR4A47, OR4A4P, OR4A6P, OR4A7P, OR4A8, OR4C14P,
OR4C1P, OR4C3, OR4C49P, OR4C4P, OR4D1, OR4D10, OR4D2, OR4D5, OR4E1, OR4F13P, OR4F15, OR4F6, OR4K11P, OR4K13, OR4K15, OR4K16P, OR4K3, OR4K8P, OR4N1P, OR4Q3, OR4R3P, OR4S1, OR4T1P, OR4V1P, OR4X1,
OR4X2, OR51A10P, OR51A3P, OR51A8P, OR51A9P, OR51B2, OR51B3P, OR51C1, OR51C4P, OR51E1, OR51F2, OR51F3P, OR51F4P, OR51G1, OR51G2, OR51H2P, OR51I1, OR51J1, OR51M1, OR51R1P, OR51S1, OR51T1, OR51V1, OR52A1, OR52A4P,
OR52A5, OR52B1P, OR52B3P, OR52B4, OR52E1, OR52E2, OR52E5, OR52E6, OR52E8, OR52I2, OR52J3, OR52K1, OR52K2, OR52K3P, OR52M2P, OR52N1, OR52N2, OR52N3P, OR52R1, OR52T1P, OR52V1P, OR52W1, OR55B1P, OR56A3, OR56A4,
OR56A5, OR56A7P, OR56B3P, OR5A2, OR5AK1P, OR5AK4P, OR5AN2P, OR5AO1P, OR5AP1P, OR5AP2, OR5AU1, OR5AZ1P, OR5B12, OR5B15P, OR5B2, OR5BB1P, OR5BJ1P, OR5BN2P, OR5BQ1P, OR5BR1P, OR5BS1, OR5D13, OR5D17P, OR5F2P, OR5G5P,
OR5H15, OR5H2, OR5H3P, OR5H6, OR5H7P, OR5J1P, OR5J2, OR5K1, OR5M1, OR5M12P, OR5M3, OR5M5P, OR5M9, OR5S1P, OR5V1, OR5W1P, OR6A2, OR6B2, OR6B3, OR6C2, OR6C68, OR6C72P, OR6C74, OR6D1P, OR6J1,
OR6K1P, OR6K3, OR6K4P, OR6M2P, OR6N1, OR6N2, OR6P1, OR6R1P, OR6U2P, OR6V1, OR6X1, OR6Y1, OR7A11P, OR7A1P, OR7A5, OR7C1, OR7C2, OR7D2, OR7E10P, OR7E111FP, OR7E12P, OR7E14P, OR7E19P, OR7E23P, OR7E2P,
OR7E46P, OR7E47P, OR7E91P, OR7E94P, OR7G3, OR7H1P, OR8A1, OR8A2P, OR8B12, OR8B4, OR8B6P, OR8B8, OR8D1, OR8F1P, OR8G1, OR8G2P, OR8G3, OR8G7P, OR8J1, OR8K1, OR8K3, OR8K4P, OR8K5, OR8Q1P, OR8X1P,
OR9A2, OR9A3P, OR9A4, OR9G1, OR9G2P, OR9G3P, OR9H1, OR9I1, OR9I3P, OR9K1P, OR9K2, OR9Q1, ORAI1, ORAI2, ORAI3, ORC1, ORC2, ORC3, ORC4, ORC5, ORC6, ORM1, ORMDL1, ORMDL2, ORMDL3,
OS9, OSBP, OSBP2, OSBPL10, OSBPL10-AS1, OSBPL11, OSBPL1A, OSBPL3, OSBPL5, OSBPL6, OSBPL7, OSBPL8, OSBPL9, OSBPL9P3, OSCAR, OSCP1, OSER1, OSER1-DT, OSGEP, OSGEPL1, OSGEPL1-AS1, OSGIN1, OSGIN2, OSM, OSMR,
OSR2, OST4, OSTC, OSTCP1, OSTCP2, OSTF1, OSTM1, OSTM1-AS1, OSTN-AS1, OTC, OTOA, OTOAP1, OTOF, OTOG, OTOGL, OTOP1, OTOP2, OTOP3, OTOR, OTP, OTUB1, OTUB2, OTUD1, OTUD3, OTUD4,
OTUD5, OTUD6B, OTUD6B-AS1, OTUD7A, OTUD7B, OTULIN, OTULIN-DT, OTULINL, OTX1, OTX2, OTX2P2, OVAAL, OVCA2, OVCH1, OVCH2, OVGP1, OVOL1, OVOL1-AS1, OVOL2, OVOS2P, OXA1L, OXA1L-DT, OXCT1, OXER1, OXLD1,
OXNAD1, OXR1, OXSM, OXSR1, OXT, OXTR, P2RX1, P2RX4, P2RX5, P2RX5-TAX1BP3, P2RX6, P2RX7, P2RY1, P2RY10, P2RY11, P2RY12, P2RY13, P2RY14, P2RY2, P2RY6, P2RY8, P3H1, P3H2, P3H2-AS1, P3H3,
P3H4, P3R3URF, P3R3URF-PIK3R3, P4HA1, P4HA2, P4HA2-AS1, P4HA3, P4HB, P4HTM, PA2G4, PAAF1, PABIR1, PABIR2, PABIR3, PABPC1, PABPC1L, PABPC4, PABPC4-AS1, PABPC4L, PABPC5-AS1, PABPN1, PABPN1L, PACC1, PACRG, PACRG-AS1,
PACRG-AS2, PACRG-AS3, PACRGL, PACS1, PACS2, PACSIN1, PACSIN2, PACSIN3, PADI1, PADI2, PADI4, PAF1, PAFAH1B1, PAFAH1B2, PAFAH1B2P2, PAFAH1B3, PAFAH2, PAG1, PAGE4, PAGE4P1, PAGE5, PAGR1, PAH, PAICS, PAIP1,
PAIP2, PAIP2B, PAK1, PAK1IP1, PAK2, PAK3, PAK4, PAK5, PAK6-AS1, PALB2, PALD1, PALLD, PALM, PALM2, PALM2AKAP2-AS1, PALM3, PALMD, PALS1, PALS2, PAM, PAM16, PAMR1, PAN2, PAN3, PANK1,
PANK1-AS1, PANK2, PANK3, PANK4, PANO1, PANX1, PAOX, PAPLN, PAPOLA, PAPOLG, PAPPA, PAPPA2, PAPSS1, PAPSS2, PAQR3, PAQR4, PAQR5, PAQR5-DT, PAQR6, PAQR7, PAQR8, PAQR9, PAQR9-AS1, PARAIL, PARD3,
PARD3B, PARD6A, PARD6B, PARD6G, PARD6G-AS1, PARG, PARGP1, PARK7, PARL, PARLP1, PARM1, PARN, PARP1, PARP10, PARP11, PARP11-AS1, PARP12, PARP14, PARP15, PARP16, PARP2, PARP3, PARP4, PARP4P2, PARP4P3,
PARP6, PARP8, PARP9, PARPBP, PARS2, PART1, PARVA, PARVB, PARVG, PASD1, PASK, PATE2, PATE3, PATE4, PATJ, PATL1, PATL1-DT, PATL2, PATZ1, PAWR, PAWRP1, PAX1, PAX2, PAX3, PAX4,
PAX5, PAX6, PAX7, PAX8, PAX8-AS1, PAX9, PAXBP1, PAXBP1-AS1, PAXBP1P1, PAXIP1, PAXIP1-DT, PBDC1, PBK, PBLD, PBOV1, PBRM1, PBX1, PBX1-AS1, PBX2, PBX3, PBX4, PC, PCA3, PCARE, PCAT18,
PCAT19, PCAT2, PCAT4, PCAT7, PCBD1, PCBD2, PCBP1, PCBP1-AS1, PCBP2, PCBP2-OT1, PCBP3, PCBP4, PCCA, PCCB, PCDH1, PCDH10, PCDH10-DT, PCDH11X, PCDH11Y, PCDH12, PCDH15, PCDH17, PCDH18, PCDH19, PCDH20,
PCDH7, PCDH8, PCDH9, PCDH9-AS2, PCDHA1, PCDHA11, PCDHA13, PCDHA3, PCDHA4, PCDHA5, PCDHA7, PCDHA8, PCDHAC1, PCDHAC2, PCDHB1, PCDHB1-AS1, PCDHB10, PCDHB13, PCDHB14, PCDHB15, PCDHB16, PCDHB2, PCDHB3, PCDHB5, PCDHB7,
PCDHB8, PCDHB9, PCDHGA1, PCDHGA10, PCDHGA11, PCDHGA12, PCDHGA3, PCDHGA4, PCDHGA8, PCDHGA9, PCDHGB1, PCDHGB2, PCDHGB3, PCDHGB4, PCDHGB5, PCDHGB7, PCDHGB9P, PCDHGC3, PCDHGC5, PCED1A, PCED1B, PCED1B-AS1, PCF11, PCGEM1, PCGF1,
PCGF2, PCGF3, PCGF3-AS1, PCGF3-AS2, PCGF5, PCGF6, PCHILR, PCID2, PCIF1, PCK1, PCK2, PCLAF, PCLO, PCM1, PCMT1, PCMTD1, PCMTD2, PCNA, PCNP, PCNT, PCNX1, PCNX2, PCNX3, PCNX4, PCNX4-DT,
PCOLCE, PCOLCE-AS1, PCOLCE2, PCOTH, PCP2, PCP4, PCSK1, PCSK2, PCSK4, PCSK5, PCSK6, PCSK6-AS1, PCSK7, PCSK9, PCTP, PCYOX1, PCYOX1L, PCYT1A, PCYT1B, PCYT2, PDAP1, PDC, PDC-AS1, PDCD1, PDCD10,
PDCD11, PDCD1LG2, PDCD2, PDCD2L, PDCD2P1, PDCD4, PDCD5, PDCD6, PDCD6IP, PDCD6IP-DT, PDCD6IPP2, PDCD7, PDCL, PDCL2P1, PDCL2P2, PDCL3, PDCL3P7, PDE11A, PDE1A, PDE1B, PDE1C, PDE2A, PDE2A-AS1, PDE3A, PDE3B,
PDE4A, PDE4B, PDE4C, PDE4D, PDE4D-AS1, PDE4DIP, PDE4DIPP6, PDE5A, PDE6B, PDE6C, PDE6D, PDE6G, PDE7A, PDE7B, PDE7B-AS1, PDE8A, PDE8B, PDE9A, PDE9A-AS1, PDF, PDGFA, PDGFA-DT, PDGFB, PDGFC, PDGFD,
PDGFRA, PDGFRB, PDGFRL, PDHA1, PDHA1P1, PDHA2, PDHB, PDHX, PDIA3, PDIA4, PDIA5, PDIA6, PDIK1L, PDK1, PDK2, PDK3, PDK4, PDLIM1, PDLIM1P3, PDLIM2, PDLIM3, PDLIM4, PDLIM5, PDLIM7, PDP1,
PDP2, PDPK1, PDPN, PDPR, PDPR2P, PDRG1, PDS5A, PDS5B, PDSS1, PDSS2, PDX1, PDXDC1, PDXDC2P, PDXDC2P-NPIPB14P, PDXK, PDXP, PDXP-DT, PDYN, PDYN-AS1, PDZD11, PDZD2, PDZD7, PDZD8, PDZD9, PDZK1,
PDZK1IP1, PDZK1P1, PDZPH1P, PDZRN3, PDZRN3-AS1, PDZRN4, PEA15, PEA15-AS1, PEAK1, PEAK3, PEAR1, PEBP1, PEBP4, PEBP4-AS1, PECAM1, PECR, PEDS1, PEDS1-UBE2V1, PEF1, PEG10, PEG3, PELATON, PELI1, PELI2, PELI3,
PELO, PELO-AS1, PELP1, PELP1-DT, PEMT, PENK, PENK-AS1, PEPD, PER1, PER2, PER3, PERP, PES1, PES1P1, PET100, PET117, PEX1, PEX10, PEX11A, PEX11B, PEX11G, PEX12, PEX13, PEX14, PEX16,
PEX19, PEX2, PEX26, PEX3, PEX39, PEX5, PEX5L, PEX5L-AS2, PEX6, PEX7, PF4, PF4V1, PFAS, PFDN1, PFDN1P2, PFDN2, PFDN4, PFDN4P1, PFDN4P3, PFDN5, PFDN6, PFKFB1, PFKFB2, PFKFB3, PFKFB3-AS1,
PFKFB4, PFKL, PFKM, PFKP, PFKP-DT, PFN1, PFN2, PFN4, PFN5P, PFPLP, PGA3, PGAM1, PGAM1P13, PGAM1P5, PGAM2, PGAM3P, PGAM4, PGAM4P2, PGAM5, PGAP1, PGAP2, PGAP3, PGAP4, PGAP6, PGBD1,
PGBD2, PGBD4, PGBD4P4, PGBD5, PGBDF, PGC, PGCKA1, PGD, PGDP1, PGF, PGGHG, PGGT1B, PGK1, PGK2, PGLS, PGLS-DT, PGLYRP1, PGLYRP2, PGLYRP3, PGLYRP4, PGM1, PGM2, PGM2L1, PGM3, PGM5,
PGM5-AS1, PGM5P2, PGM5P3-AS1, PGM5P4-AS1, PGP, PGPEP1, PGPEP1L, PGR, PGRMC1, PGRMC2, PGS1, PHACTR1, PHACTR2, PHACTR2-AS1, PHACTR2P1, PHACTR3, PHACTR4, PHAF1, PHAX, PHB1, PHB1P17, PHB1P4, PHB2, PHC1, PHC2,
PHC3, PHETA1, PHETA2, PHEX, PHF1, PHF10, PHF11, PHF12, PHF13, PHF14, PHF19, PHF2, PHF20, PHF20L1, PHF21A, PHF21B, PHF23, PHF3, PHF5A, PHF6, PHF7, PHF8, PHGDH, PHGR1, PHIP,
PHKA1, PHKA2, PHKB, PHKG1, PHKG1P1, PHKG1P3, PHKG2, PHLDA1, PHLDA1-AS1, PHLDA2, PHLDA3, PHLDB1, PHLDB2, PHLDB3, PHLPP1, PHLPP2, PHOSPHO1, PHOSPHO2, PHOX2A, PHOX2B, PHPT1, PHRF1, PHTF1, PHTF2, PHYH,
PHYHD1, PHYHIP, PHYHIPL, PHYKPL, PI15, PI16, PI3, PI4K2A, PI4K2B, PI4KA, PI4KAP1, PI4KAP2, PI4KB, PIANP, PIAS1, PIAS2, PIAS3, PIAS4, PIBF1, PICALM, PICART1, PICK1, PICSAR, PID1, PIDD1,
PIERCE1, PIERCE2, PIEZO1, PIEZO2, PIF1, PIGA, PIGB, PIGBOS1, PIGC, PIGF, PIGG, PIGH, PIGK, PIGL, PIGM, PIGN, PIGO, PIGO-AS1, PIGP, PIGPP4, PIGQ, PIGQP1, PIGR, PIGS, PIGT,
PIGU, PIGV, PIGW, PIGX, PIGZ, PIH1D1, PIH1D2, PIK3AP1, PIK3C2A, PIK3C2B, PIK3C2G, PIK3C3, PIK3CA, PIK3CA-DT, PIK3CB, PIK3CD, PIK3CD-AS1, PIK3CD-AS2, PIK3CDP1, PIK3CG, PIK3IP1, PIK3R1, PIK3R2, PIK3R3, PIK3R4,
PIK3R5, PIK3R5-DT, PIK3R6, PIKFYVE, PILRA, PILRB, PIM1, PIM2, PIM3, PIMREG, PIN1, PIN1-DT, PIN4, PINK1, PINLYP, PINX1, PIP, PIP4K2A, PIP4K2B, PIP4K2C, PIP4P1, PIP4P2, PIP5K1A, PIP5K1B, PIP5K1C,
PIP5KL1, PIPOX, PIPSL, PIR, PIRAT1, PIRT, PISD, PISRT1, PITHD1, PITPNA, PITPNA-AS1, PITPNB, PITPNC1, PITPNM1, PITPNM2, PITPNM3, PITRM1, PITX1, PITX1-AS1, PITX2, PITX3, PIWIL1, PIWIL2, PIWIL4, PIWIL4-AS1,
PJA1, PJA2, PJVK, PKD1, PKD1L1, PKD1L2, PKD1L3, PKD1P6, PKD2, PKD2L2, PKDCC, PKDREJ, PKHD1, PKHD1-AS1, PKHD1L1, PKIA, PKIA-AS1, PKIB, PKIG, PKM, PKMP3, PKMYT1, PKN1, PKN2, PKN2-AS1,
PKN3, PKNOX1, PKNOX2, PKNOX2-AS1, PKNOX2-DT, PKP1, PKP2, PKP3, PKP4, PKP4-AS1, PLA1A, PLA2G10P1, PLA2G12A, PLA2G15, PLA2G1B, PLA2G2A, PLA2G2C, PLA2G2D, PLA2G4A, PLA2G4C, PLA2G4D, PLA2G4E, PLA2G4E-AS1, PLA2G4F, PLA2G5,
PLA2G6, PLA2G7, PLA2R1, PLAA, PLAAT1, PLAAT3, PLAAT4, PLAAT5, PLAC1, PLAC8, PLAC9, PLAC9P1, PLAG1, PLAG1P1, PLAGL1, PLAGL2, PLAT, PLAU, PLAUR, PLB1, PLBD1, PLBD1-AS1, PLBD1-AS2, PLBD2, PLCB1-IT1,
PLCB2, PLCB4, PLCD1, PLCD3, PLCD4, PLCE1, PLCE1-AS1, PLCE1-AS2, PLCG1, PLCG1-AS1, PLCH1, PLCH1-AS1, PLCH2, PLCL1, PLCL2, PLCXD1, PLCXD2, PLCXD3, PLCZ1, PLD1, PLD2, PLD3, PLD4, PLD5, PLD6,
PLEC, PLEK, PLEK2, PLEKHA1, PLEKHA2, PLEKHA3, PLEKHA4, PLEKHA5, PLEKHA6, PLEKHA7, PLEKHA8, PLEKHA8P1, PLEKHB1, PLEKHB2, PLEKHD1, PLEKHF1, PLEKHF2, PLEKHG1, PLEKHG2, PLEKHG3, PLEKHG4, PLEKHG4B, PLEKHG5, PLEKHG6, PLEKHH1,
PLEKHH2, PLEKHH3, PLEKHJ1, PLEKHM1, PLEKHM1P1, PLEKHM2, PLEKHM3, PLEKHN1, PLEKHO1, PLEKHO2, PLEKHS1, PLET1, PLG, PLGRKT, PLIN2, PLIN3, PLIN4, PLIN5, PLK1, PLK2, PLK3, PLK4, PLK5, PLLP, PLN,
PLOD1, PLOD2, PLOD3, PLP1, PLPBP, PLPP1, PLPP2, PLPP3, PLPP4, PLPP5, PLPP6, PLPP7, PLPPR1, PLPPR2, PLPPR3, PLPPR4, PLPPR5, PLRG1, PLS1, PLS1P1, PLS3, PLSCR1, PLSCR2, PLSCR3, PLSCR4,
PLSCR4P1, PLSCR5-AS1, PLTP, PLVAP, PLXDC1, PLXDC2, PLXNA1, PLXNA2, PLXNA4, PLXNB1, PLXNB2, PLXNB3, PLXNC1, PLXNC1-AS1, PLXND1, PM20D1, PM20D2, PMAIP1, PMCH, PMCHL1, PMCHL2, PMEL, PMEPA1, PMF1, PMF1-BGLAP,
PMFBP1, PML, PMM1, PMP2, PMP22, PMPCA, PMPCB, PMS1, PMS2, PMS2CL, PMS2P3, PMS2P4, PMVK, PNCK, PNISR, PNKD, PNKP, PNLDC1, PNLIPRP1, PNMA1, PNMA2, PNMA8A, PNMA8B, PNMA8C, PNMT,
PNN, PNN-AS1, PNO1, PNOC, PNP, PNPLA1, PNPLA2, PNPLA3, PNPLA4, PNPLA5, PNPLA6, PNPLA7, PNPLA8, PNPO, PNPT1, PNRC1, PNRC1-DT, PNRC2, POC1A, POC1B-GALNT4, POC5, PODN, PODNL1, PODXL, PODXL2,
POF1B, POFUT1, POFUT2, POFUT3, POFUT4, POGK, POGLUT1, POGLUT2, POGLUT3, POGZ, POLA1, POLA2, POLB, POLD1, POLD2, POLD3, POLD4, POLDIP2, POLDIP3, POLE, POLE2, POLE3, POLE4, POLG, POLG-DT,
POLG2, POLH, POLI, POLK, POLL, POLM, POLN, POLQ, POLR1A, POLR1B, POLR1C, POLR1E, POLR1F, POLR1G, POLR1H, POLR1HASP, POLR2B, POLR2C, POLR2D, POLR2E, POLR2F, POLR2F-AS1, POLR2G, POLR2H, POLR2I,
POLR2J, POLR2J2, POLR2J2-UPK3BL1, POLR2J3-UPK3BL2, POLR2J4, POLR2K, POLR2L, POLR2LP1, POLR2M, POLR3A, POLR3B, POLR3C, POLR3D, POLR3E, POLR3F, POLR3G, POLR3GL, POLR3H, POLR3K, POLRMT, POLRMTP1, POM121, POM121C, POM121L12, POM121L2,
POMC, POMGNT1, POMGNT2, POMK, POMP, POMT1, POMT2, PON1, PON2, PON3, POP1, POP4, POP5, POP7, POPDC1, POPDC1-AS1, POPDC2, POPDC3, POR, PORCN, PORCN-DT, POSTN, POT1, POTEA, POTEF,
POU1F1, POU2AF1, POU2AF3, POU2F1, POU2F2, POU2F3, POU3F2, POU3F3, POU4F1, POU4F3, POU5F1, POU5F2, POU6F1, POU6F2, PPA1, PPA2, PPAN, PPAN-P2RY11, PPARA, PPARD, PPARG, PPARGC1A, PPARGC1B, PPAT, PPATP1,
PPATP2, PPBP, PPBPP1, PPBPP2, PPCDC, PPCS, PPDPF, PPDPFL, PPEF1, PPEF1-AS1, PPEF2, PPFIA1, PPFIA1P1, PPFIA2, PPFIA2-AS1, PPFIA2-AS2, PPFIA3, PPFIA4, PPFIBP1, PPFIBP2, PPHLN1, PPIA, PPIAP10, PPIAP17, PPIAP20,
PPIAP26, PPIAP27, PPIAP30, PPIAP45, PPIAP46, PPIAP48, PPIAP49, PPIAP50, PPIAP51, PPIAP52, PPIAP63, PPIAP68, PPIAP81, PPIAP84, PPIAP86, PPIB, PPIC, PPID, PPIE, PPIEL, PPIF, PPIG, PPIH, PPIL1, PPIL2,
PPIL3, PPIL4, PPIL6, PPIP5K2, PPL, PPM1A, PPM1AP1, PPM1B, PPM1D, PPM1E, PPM1F, PPM1G, PPM1H, PPM1J, PPM1K, PPM1K-DT, PPM1L, PPM1M, PPM1N, PPME1, PPOX, PPP1CA, PPP1CB, PPP1CC, PPP1R10,
PPP1R10P1, PPP1R11, PPP1R11P2, PPP1R12A, PPP1R12A-AS1, PPP1R12B, PPP1R12C, PPP1R13B, PPP1R13B-DT, PPP1R13L, PPP1R14A, PPP1R14B, PPP1R14B-AS1, PPP1R14C, PPP1R14D, PPP1R15A, PPP1R15B, PPP1R16A, PPP1R16B, PPP1R17, PPP1R18, PPP1R1A, PPP1R1AP1, PPP1R1B, PPP1R1C,
PPP1R2, PPP1R21, PPP1R26, PPP1R27, PPP1R35, PPP1R35-AS1, PPP1R36, PPP1R37, PPP1R3B, PPP1R3C, PPP1R3D, PPP1R3E, PPP1R3F, PPP1R3G, PPP1R42, PPP1R7, PPP1R8, PPP1R9A, PPP1R9A-AS1, PPP1R9B, PPP2CA, PPP2CB, PPP2R1A, PPP2R1B, PPP2R2A,
PPP2R2B, PPP2R2C, PPP2R2D, PPP2R3A, PPP2R3B, PPP2R3C, PPP2R5A, PPP2R5B, PPP2R5C, PPP2R5CP, PPP2R5D, PPP2R5E, PPP3CA, PPP3CA-DT, PPP3CB, PPP3CB-AS1, PPP3CC, PPP3R1, PPP4C, PPP4R1, PPP4R2, PPP4R3A, PPP4R3B, PPP4R3B-DT, PPP4R4,
PPP5C, PPP5D1P, PPP6C, PPP6R1, PPP6R2, PPP6R3, PPRC1, PPT1, PPT2, PPT2-EGFL8, PPTC7, PPWD1, PPY, PQBP1, PRAC1, PRAC2, PRADC1, PRADX, PRAF2, PRAG1, PRAM1, PRAME, PRAME-AS, PRAMEF12, PRAMEF18,
PRAMEF31P, PRAMENP, PRANCR, PRAP1, PRB2, PRB3, PRB4, PRC1, PRCC, PRCD, PRCP, PRDM1, PRDM10, PRDM10-DT, PRDM11, PRDM14, PRDM15, PRDM16, PRDM16-DT, PRDM2, PRDM4, PRDM5, PRDM6, PRDM6-AS1, PRDM8,
PRDM8-AS1, PRDM9, PRDX1, PRDX2, PRDX3, PRDX4, PRDX5, PRDX5P1, PRDX6, PREB, PRECSIT, PRELID1, PRELID1P1, PRELID2, PRELID3A, PRELID3B, PRELID3BP11, PRELID3BP5, PRELP, PREP, PREP-AS1, PREPL, PREX1, PREX2, PRF1,
PRG2, PRG3, PRH1, PRH1-PRR4, PRH2, PRICKLE1, PRICKLE2, PRICKLE2-AS3, PRICKLE2-DT, PRICKLE3, PRICKLE4, PRIM1, PRIM2, PRIMA1, PRIMPOL, PRKAA1, PRKAA2, PRKAB1, PRKAB1-AS1, PRKAB2, PRKACA, PRKACB, PRKAG1, PRKAG2, PRKAG2-AS2,
PRKAG3, PRKAR1A, PRKAR1AP1, PRKAR1B, PRKAR1B-AS1, PRKAR1B-AS2, PRKAR2A, PRKAR2A-AS1, PRKAR2B, PRKCA, PRKCB, PRKCD, PRKCE, PRKCG, PRKCH, PRKCH-AS1, PRKCI, PRKCQ, PRKCQ-AS1, PRKCSH, PRKCZ, PRKCZ-DT, PRKD1, PRKD2, PRKD3,
PRKD3-DT, PRKDC, PRKG1, PRKG2, PRKG2-AS1, PRKN, PRKRA, PRKRIP1, PRKX, PRKX-AS1, PRKY, PRL, PRLH, PRLHR, PRLR, PRM2, PRMT1, PRMT2, PRMT2IP, PRMT3, PRMT5, PRMT5-DT, PRMT6, PRMT7, PRMT8,
PRMT9, PRNCR1, PRNP, PRNT, PRO1804, PROB1, PROC, PROCA1, PROCR, PRODHLP, PROK1, PROK2, PROKR1, PROM1, PROM2, PROP1, PRORP, PRORSD1P, PROS1, PROSER1, PROSER2, PROSER2-AS1, PROSER3, PROX1, PROX1-AS1,
PROX2, PROZ, PRP4K, PRPF18, PRPF19, PRPF3, PRPF31, PRPF38A, PRPF38AP2, PRPF38B, PRPF39, PRPF39-DT, PRPF4, PRPF40A, PRPF40B, PRPF6, PRPF8, PRPH, PRPS1, PRPS2, PRPSAP1, PRPSAP2, PRR11, PRR12, PRR13,
PRR14, PRR14L, PRR15, PRR16, PRR18, PRR19, PRR20G, PRR23B, PRR23C, PRR23E, PRR25, PRR27, PRR29, PRR29-AS1, PRR3, PRR30, PRR32, PRR35, PRR36, PRR4, PRR5, PRR5-ARHGAP8, PRR5L, PRR7, PRR9,
PRRC1, PRRC2A, PRRC2B, PRRC2C, PRRG1, PRRG2, PRRG4, PRRT1, PRRT2, PRRT3, PRRT3-AS1, PRRT4, PRRX1, PRRX2-AS1, PRSS1, PRSS12, PRSS16, PRSS2, PRSS21, PRSS22, PRSS23, PRSS27, PRSS29P, PRSS3, PRSS30P,
PRSS33, PRSS35, PRSS36, PRSS3P3, PRSS3P4, PRSS41, PRSS47P, PRSS48, PRSS51, PRSS53, PRSS54, PRSS55, PRSS56, PRSS57, PRSS58, PRSS8, PRTFDC1, PRTG, PRTN3, PRUNE1, PRUNE2, PRX, PRXL2A, PRXL2B, PRXL2C,
PSAP, PSAPL1, PSAT1, PSAT1P3, PSCA, PSD, PSD2-AS1, PSD3, PSD4, PSEN1, PSEN2, PSENEN, PSG1, PSG10P, PSG11, PSG3, PSG4, PSG5, PSG6, PSG8, PSG8-AS1, PSG9, PSIP1, PSKH1, PSKH2,
PSMA1, PSMA2, PSMA2P3, PSMA3, PSMA3-AS1, PSMA4, PSMA5, PSMA6, PSMA6P3, PSMA7, PSMA8, PSMB1, PSMB10, PSMB2, PSMB3, PSMB3P1, PSMB3P2, PSMB4, PSMB5, PSMB6, PSMB7, PSMB8, PSMB8-AS1, PSMB9, PSMC1,
PSMC1P1, PSMC1P3, PSMC1P5, PSMC1P6, PSMC1P7, PSMC1P9, PSMC2, PSMC3, PSMC3IP, PSMC4, PSMC5, PSMC6, PSMD1, PSMD10, PSMD11, PSMD12, PSMD12P1, PSMD13, PSMD14, PSMD14-DT, PSMD2, PSMD3, PSMD4, PSMD5, PSMD6,
PSMD6-AS1, PSMD6-AS2, PSMD7, PSMD7-DT, PSMD8, PSMD8P1, PSMD9, PSME1, PSME2, PSME2P2, PSME2P4, PSME2P6, PSME3, PSME3IP1, PSME4, PSMF1, PSMG1, PSMG2, PSMG3, PSMG3-AS1, PSMG3P2, PSMG4, PSORS1C1, PSORS1C2, PSPC1,
PSPC1P2, PSPH, PSPHP1, PSPN, PSRC1, PSTK, PSTPIP1, PSTPIP2, PTAFR, PTAR1, PTBP1, PTBP2, PTBP3, PTCD1, PTCD2, PTCD2P1, PTCD2P2, PTCD3, PTCH1, PTCH2, PTCHD1, PTCHD4, PTCSC3, PTDSS1, PTDSS2,
PTEN, PTENP1, PTENP1-AS, PTER, PTF1A, PTGDR, PTGDR2, PTGDS, PTGER1, PTGER2, PTGER3, PTGER4, PTGER4P2-CDK2AP2P2, PTGES, PTGES2, PTGES2-DT, PTGES3, PTGES3L, PTGES3L-AARSD1, PTGES3P4, PTGFR, PTGFRN, PTGIR, PTGIS, PTGR1,
PTGR2, PTGR3, PTGS1, PTGS2, PTH1R, PTH2, PTH2R, PTHLH, PTK2, PTK2B, PTK6, PTK7, PTMA, PTMAP5, PTMS, PTOV1, PTOV1-AS1, PTP4A1, PTP4A1P3, PTP4A2, PTP4A3, PTPA, PTPDC1, PTPMT1, PTPN1,
PTPN11, PTPN12, PTPN13, PTPN14, PTPN18, PTPN2, PTPN20, PTPN21, PTPN22, PTPN23, PTPN23-DT, PTPN3, PTPN4, PTPN5, PTPN6, PTPN7, PTPN9, PTPRA, PTPRB, PTPRC, PTPRC-AS1, PTPRCAP, PTPRD, PTPRD-AS1, PTPRE,
PTPRF, PTPRG, PTPRG-AS1, PTPRH, PTPRJ, PTPRK, PTPRM, PTPRN, PTPRO, PTPRQ, PTPRR, PTPRS, PTPRT, PTPRT-AS1, PTPRT-DT, PTPRU, PTPRZ1, PTRH1, PTRH2, PTRHD1, PTS, PTTG1, PTTG1IP, PTTG1P2, PTX3,
PTX4, PUDP, PUF60, PUM1, PUM2, PUM3, PURA, PURB, PURG, PURPL, PUS1, PUS10, PUS3, PUS7, PUS7L, PUSL1, PVALB, PVALEF, PVR, PVRIG, PVT1, PWAR5, PWP1, PWP2, PWRN2,
PWWP2A, PWWP2B, PWWP3A, PXDC1, PXDN, PXDNL, PXK, PXMP2, PXMP4, PXN, PXN-AS1, PXT1, PXYLP1, PYCARD, PYCARD-AS1, PYCR1, PYCR2, PYCR3, PYDC1, PYDC2, PYGB, PYGL, PYGM, PYGO1, PYGO2,
PYHIN1, PYM1, PYROXD1, PYROXD2, PYURF, PYY, PYY2, PZP, QARS1, QDPR, QKI, QNG1, QPCT, QPCTL, QPRT, QRFP, QRFPR, QRICH1, QRICH2, QRSL1, QRSL1P1, QRSL1P2, QSER1, QSOX1, QSOX2
